Organism: Drosophila melanogaster
Source: Gene Ontology annotations
Aspect: biological process
Evidence codes: IDA direct assay; IEA electronic annotation; ISS sequence or structural similarity

Genes annotated directly (2):
- CG1907 (uncharacterized protein): involved in, ISS
- Eaat2 (Excitatory amino acid transporter 2): involved in, IEA

Shown not to apply (1):
- Dic4 (Dicarboxylate carrier 4): involved in, IDA PMID:21130726

Further genes annotated to more specific terms (24):
- aralar1 (aralar1)
- CG16736 (uncharacterized protein)
- CG33934 (uncharacterized protein)
- CG5002 (uncharacterized protein)
- CG5254 (uncharacterized protein)
- CG5404 (uncharacterized protein)
- CG6893 (uncharacterized protein)
- CG7309 (uncharacterized protein)
- CG9582 (uncharacterized protein)
- Dic1 (Dicarboxylate carrier 1)
- Dic2 (Dicarboxylate carrier 2)
- Dic3 (Dicarboxylate carrier 3)
- dmGlut (Dietary and metabolic glutamate transporter)
- Eaat1 (Excitatory amino acid transporter 1)
- gb (genderblind)
- GC1 (Glutamate Carrier 1)
- GC2 (Glutamate Carrier 2)
- Indy (I'm not dead yet)
- Indy-2 (I'm not dead yet 2)
- MFS9 (Major Facilitator Superfamily Transporter 9)
- Prestin (prestin)
- sea (scheggia)
- Ucp4A (Uncoupling protein 4A)
- VGlut (Vesicular glutamate transporter)

GO term: dicarboxylic acid transport
The directed movement of dicarboxylic acids into, out of or within a cell, or between cells, by means of some agent such as a transporter or pore.
Identifier: GO:0006835
Parent terms: is a carboxylic acid transport
Child terms with annotated genes: glutamate secretion (1); C4-dicarboxylate transport (17); alpha-ketoglutarate transport (2); oxalate transport (3); L-glutamate import (7)
